echocardiography
Homo sapiens, Harmonizome dataset GeneRIF Biological Term Annotations

Set type: biological term
Association: gene-biological term associations from literature-supported statements describing functions of genes
Measurement: association by literature curation

Genes (8):
- ADRB1 (adrenoceptor beta 1)
- ADRB2 (adrenoceptor beta 2)
- CKM (creatine kinase, M-type)
- CRP (C-reactive protein)
- HMGB1 (high mobility group box 1)
- LGALS3 (galectin 3)
- NPHS2 (NPHS2 stomatin family member, podocin)
- NPPB (natriuretic peptide B)
